# phospholipase binding (GO:0043274)

Organism: Homo sapiens
Source: miEAA, GO Annotations indirect mature

microRNAs (214):
hsa-miR-4670-5p, hsa-miR-374b-5p, hsa-miR-10a-5p, hsa-miR-211-5p, hsa-miR-215-5p, hsa-miR-630, hsa-miR-136-5p, hsa-miR-548a-3p, hsa-miR-1253, hsa-miR-200b-3p, hsa-miR-10b-5p, hsa-miR-520e-3p, hsa-miR-423-5p, hsa-miR-5190, hsa-miR-548az-3p, hsa-miR-532-5p, hsa-miR-431-5p, hsa-miR-548ar-3p, hsa-miR-618, hsa-miR-421, hsa-miR-23b-3p, hsa-miR-23a-5p, hsa-miR-885-5p, hsa-miR-429, hsa-miR-520b-3p,
hsa-miR-32-5p, hsa-miR-17-5p, hsa-miR-125a-5p, hsa-miR-483-5p, hsa-miR-548s, hsa-miR-6732-3p, hsa-miR-5582-3p, hsa-miR-623, hsa-miR-135a-5p, hsa-miR-335-5p, hsa-miR-155-5p, hsa-miR-8052, hsa-miR-5088-3p, hsa-miR-4652-3p, hsa-miR-375-3p, hsa-miR-5692b, hsa-miR-4701-5p, hsa-miR-205-5p, hsa-miR-632, hsa-miR-92b-3p, hsa-miR-101-3p, hsa-miR-181a-5p, hsa-miR-4755-3p, hsa-miR-365a-5p, hsa-miR-607,
hsa-miR-18a-5p, hsa-miR-100-5p, hsa-miR-93-5p, hsa-miR-1976, hsa-miR-331-3p, hsa-miR-1256, hsa-miR-6778-3p, hsa-miR-3156-3p, hsa-miR-106a-5p, hsa-miR-34c-3p, hsa-miR-584-5p, hsa-miR-548e-3p, hsa-miR-6760-3p, hsa-miR-3671, hsa-miR-654-3p, hsa-miR-4722-3p, hsa-miR-1303, hsa-miR-655-3p, hsa-miR-339-5p, hsa-miR-532-3p, hsa-miR-627-3p, hsa-miR-3065-5p, hsa-miR-498-5p, hsa-miR-3199, hsa-miR-383-3p,
hsa-miR-106b-5p, hsa-miR-15b-5p, hsa-miR-7853-5p, hsa-miR-493-5p, hsa-miR-4742-3p, hsa-miR-520c-3p, hsa-miR-15a-5p, hsa-miR-4662a-5p, hsa-miR-500a-3p, hsa-miR-4755-5p, hsa-miR-302c-3p, hsa-miR-6503-5p, hsa-miR-4740-3p, hsa-miR-19a-3p, hsa-miR-26b-5p, hsa-miR-3121-5p, hsa-miR-616-3p, hsa-miR-2117, hsa-miR-3978, hsa-miR-4680-3p, hsa-miR-148a-5p, hsa-miR-1208, hsa-miR-642a-3p, hsa-miR-3924, hsa-miR-373-3p,
hsa-miR-5580-3p, hsa-miR-200c-3p, hsa-miR-4261, hsa-miR-221-3p, hsa-miR-4743-3p, hsa-miR-302b-3p, hsa-miR-185-5p, hsa-miR-23b-5p, hsa-miR-6768-3p, hsa-let-7a-2-3p, hsa-miR-129-5p, hsa-miR-128-3p, hsa-miR-6747-3p, hsa-miR-345-3p, hsa-miR-369-3p, hsa-miR-302d-3p, hsa-miR-192-5p, hsa-miR-4999-5p, hsa-miR-105-5p, hsa-miR-4279, hsa-miR-8068, hsa-miR-6727-3p, hsa-miR-548f-3p, hsa-miR-1343-3p, hsa-miR-3686,
hsa-miR-302a-3p, hsa-miR-1250-3p, hsa-miR-4680-5p, hsa-miR-33b-5p, hsa-miR-520a-3p, hsa-miR-4269, hsa-miR-4477a, hsa-miR-4766-5p, hsa-miR-6871-3p, hsa-miR-6844, hsa-miR-3187-3p, hsa-miR-744-5p, hsa-miR-203a-3p, hsa-miR-4301, hsa-miR-486-3p, hsa-miR-3191-5p, hsa-miR-34a-5p, hsa-miR-5010-3p, hsa-miR-588, hsa-miR-204-5p, hsa-miR-4756-3p, hsa-miR-520d-3p, hsa-miR-656-3p, hsa-miR-24-3p, hsa-miR-5692c,
hsa-miR-5006-3p, hsa-miR-4284, hsa-miR-346, hsa-miR-17-3p, hsa-miR-372-3p, hsa-miR-4452, hsa-miR-93-3p, hsa-miR-31-5p, hsa-miR-1537-5p, hsa-miR-5683, hsa-miR-4667-3p, hsa-miR-3140-5p, hsa-miR-6783-3p, hsa-miR-483-3p, hsa-miR-6742-3p, hsa-miR-6771-3p, hsa-miR-1183, hsa-miR-4527, hsa-miR-3919, hsa-miR-193b-5p, hsa-miR-7152-5p, hsa-miR-3182, hsa-miR-4446-5p, hsa-miR-939-3p, hsa-miR-519d-3p,
hsa-miR-526b-3p, hsa-miR-651-3p, hsa-miR-6852-5p, hsa-let-7g-3p, hsa-miR-4725-5p, hsa-miR-16-5p, hsa-miR-376c-3p, hsa-miR-125a-3p, hsa-miR-4643, hsa-miR-210-3p, hsa-miR-1245b-3p, hsa-miR-590-3p, hsa-miR-4288, hsa-miR-374a-5p, hsa-miR-19b-3p, hsa-miR-365b-5p, hsa-miR-329-5p, hsa-miR-195-5p, hsa-miR-4435, hsa-miR-642b-3p, hsa-miR-4668-5p, hsa-miR-222-3p, hsa-miR-302e, hsa-miR-3942-3p, hsa-miR-4718,
hsa-miR-20a-5p, hsa-miR-615-3p, hsa-miR-6835-3p, hsa-miR-4709-5p, hsa-miR-1468-5p, hsa-miR-92a-3p, hsa-miR-4639-5p, hsa-miR-374c-5p, hsa-miR-3074-5p, hsa-miR-425-5p, hsa-miR-4422, hsa-miR-33a-5p, hsa-miR-99b-3p, hsa-miR-20b-5p
